# peptidyl-serine dephosphorylation (GO:0070262)

Organism: Mus musculus
Source: miEAA, GO Annotations indirect mature

microRNAs (17):
- mmu-let-7b-5p
- mmu-miR-101a-3p
- mmu-miR-124-3p
- mmu-miR-136-5p
- mmu-miR-190a-5p
- mmu-miR-1983
- mmu-miR-30e-5p
- mmu-miR-324-3p
- mmu-miR-329-3p
- mmu-miR-340-5p
- mmu-miR-362-3p
- mmu-miR-412-3p
- mmu-miR-499-5p
- mmu-miR-541-5p
- mmu-miR-743a-3p
- mmu-miR-743b-3p
- mmu-miR-7b-5p
